# nucleolus organizer region

Organism: Homo sapiens
Source: Harmonizome dataset COMPARTMENTS Text-mining Protein Localization Evidence Scores
Set type: cellular component
Association: protein-cellular component associations from automated text-mining of biomedical literature
Measurement: association by text-mining

A region of a chromosome where nucleoli form during interphase, and where genes encoding the largest rRNA precursor transcript are tandemly arrayed. (Gene Ontology, GO_0005731)

Genes (66):
- UBTF (upstream binding transcription factor)
- CLEC3B (C-type lectin domain family 3 member B)
- FBLL1 (fibrillarin like rRNA 2'-O-methyltransferase 1)
- BLOC1S4 (biogenesis of lysosomal organelles complex 1 subunit 4)
- SAXO6 (stabilizer of axonemal microtubules 6)
- POLR1G (RNA polymerase I subunit G)
- WNT10A (Wnt family member 10A)
- RRS1 (regulator of ribosome synthesis 1)
- SERPINA6 (serpin family A member 6)
- GDF6 (growth differentiation factor 6)
- NOCT (nocturnin)
- H1-7 (H1.7 linker histone)
- USH1G (USH1 protein network component sans)
- NUCLEOLIN (nucleolin multifunctional protein)
- NXN (nucleoredoxin)
- TECR (trans-2,3-enoyl-CoA reductase)
- TOP1 (DNA topoisomerase I)
- NPM1 (nucleophosmin 1)
- OPA3 (outer mitochondrial membrane lipid metabolism regulator OPA3)
- GGA2 (golgi associated, gamma adaptin ear containing, ARF binding protein 2)
- FANCL (FA complementation group L)
- GPI (glucose-6-phosphate isomerase)
- COIL (coilin)
- LBP (lipopolysaccharide binding protein)
- PCNA (proliferating cell nuclear antigen)
- PITX1 (paired like homeodomain 1)
- FGF19 (fibroblast growth factor 19)
- SPRY1 (sprouty RTK signaling antagonist 1)
- PGD (phosphogluconate dehydrogenase)
- H4C6 (H4 clustered histone 6)
- H4C3 (H4 clustered histone 3)
- H4C4 (H4 clustered histone 4)
- H4C2 (H4 clustered histone 2)
- H4C1 (H4 clustered histone 1)
- H4C5 (H4 clustered histone 5)
- H4C15 (H4 clustered histone 15)
- H4C12 (H4 clustered histone 12)
- H4C8 (H4 clustered histone 8)
- H4C9 (H4 clustered histone 9)
- H4C11 (H4 clustered histone 11)
- H4C14 (H4 clustered histone 14)
- H4C13 (H4 clustered histone 13)
- H4C16 (H4 histone 16)
- USP9X (ubiquitin specific peptidase 9 X-linked)
- CHRM3 (cholinergic receptor muscarinic 3)
- IVL (involucrin)
- CFB (complement factor B)
- FGF10 (fibroblast growth factor 10)
- BPI (bactericidal permeability increasing protein)
- FAM20C (FAM20C golgi associated secretory pathway kinase)
- FUT3 (fucosyltransferase 3 (Lewis blood group))
- RBP3 (retinol binding protein 3)
- BCR (BCR activator of RhoGEF and GTPase)
- CCKBR (cholecystokinin B receptor)
- TFAP2A (transcription factor AP-2 alpha)
- PNLIP (pancreatic lipase)
- MAP3K5 (mitogen-activated protein kinase kinase kinase 5)
- AMD1 (adenosylmethionine decarboxylase 1)
- PER2 (period circadian regulator 2)
- ERCC1 (ERCC excision repair 1, endonuclease non-catalytic subunit)
- AQP5 (aquaporin 5)
- ADSL (adenylosuccinate lyase)
- RPTOR (regulatory associated protein of MTOR complex 1)
- NPPA (natriuretic peptide A)
- PTGDS (prostaglandin D2 synthase)
- WRN (WRN RecQ like helicase)
